Organism: Homo sapiens
Source: Harmonizome dataset GO Biological Process Annotations 2023
Set type: biological process
Association: gene-biological process associations from curated gene annotations
Measurement: association by literature curation

Genes (113):
- ACOD1 (aconitate decarboxylase 1)
- ADIPOQ (adiponectin, C1Q and collagen domain containing)
- AHR (aryl hydrocarbon receptor)
- AKT1 (AKT serine/threonine kinase 1)
- ALOX5 (arachidonate 5-lipoxygenase)
- AOAH (acyloxyacyl hydrolase)
- APOA1 (apolipoprotein A1)
- APOE (apolipoprotein E)
- ARNT (aryl hydrocarbon receptor nuclear translocator)
- ATG12 (autophagy related 12)
- ATG5 (autophagy related 5)
- AURKB (aurora kinase B)
- BANF1 (barrier to autointegration nuclear assembly factor 1)
- C1QBP (complement C1q binding protein)
- C1QTNF3 (C1q and TNF related 3)
- CACTIN (cactin, spliceosome C complex subunit)
- CCN3 (cellular communication network factor 3)
- CDH5 (cadherin 5)
- CEP63 (centrosomal protein 63)
- CGAS (cyclic GMP-AMP synthase)
- CXCL17 (C-X-C motif chemokine ligand 17)
- CYLD (CYLD lysine 63 deubiquitinase)
- DHX58 (DExH-box helicase 58)
- DTX4 (deltex E3 ubiquitin ligase 4)
- ELANE (elastase, neutrophil expressed)
- ELF4 (E74 like ETS transcription factor 4)
- ENPP3 (ectonucleotide pyrophosphatase/phosphodiesterase 3)
- EXTL3 (exostosin like glycosyltransferase 3)
- FEM1A (fem-1 homolog A)
- FFAR4 (free fatty acid receptor 4)
- FNDC4 (fibronectin type III domain containing 4)
- FPR2 (formyl peptide receptor 2)
- FXR1 (FMR1 autosomal homolog 1)
- GATA3 (GATA binding protein 3)
- GBA1 (glucosylceramidase beta 1)
- GHRL (ghrelin and obestatin prepropeptide)
- GHSR (growth hormone secretagogue receptor)
- GPER1 (G protein-coupled estrogen receptor 1)
- GPR31 (G protein-coupled receptor 31)
- GPS2 (G protein pathway suppressor 2)
- IFI16 (interferon gamma inducible protein 16)
- IFT54 (intraflagellar transport 54)
- IL10 (interleukin 10)
- IL10RA (interleukin 10 receptor subunit alpha)
- IL13 (interleukin 13)
- IL22 (interleukin 22)
- IL22RA1 (interleukin 22 receptor subunit alpha 1)
- IL4 (interleukin 4)
- ILRUN (inflammation and lipid regulator with UBA-like and NBR1-like domains)
- IRAK3 (interleukin 1 receptor associated kinase 3)
- IRGM (immunity related GTPase M)
- ISL1 (ISL LIM homeobox 1)
- ITCH (itchy E3 ubiquitin protein ligase)
- KLF4 (KLF transcription factor 4)
- LPCAT3 (lysophosphatidylcholine acyltransferase 3)
- LRFN5 (leucine rich repeat and fibronectin type III domain containing 5)
- LYAR (Ly1 antibody reactive)
- MACIR (macrophage immunometabolism regulator)
- MAPK7 (mitogen-activated protein kinase 7)
- MAPKBP1 (mitogen-activated protein kinase binding protein 1)
- MEFV (MEFV innate immunity regulator, pyrin)
- METRNL (meteorin like, glial cell differentiation regulator)
- MFHAS1 (multifunctional ROCO family signaling regulator 1)
- MMP26 (matrix metallopeptidase 26)
- MUL1 (mitochondrial E3 ubiquitin protein ligase 1)
- MVK (mevalonate kinase)
- MYO1C (myosin IC)
- NLRC3 (NLR family CARD domain containing 3)
- NLRP12 (NLR family pyrin domain containing 12)
- NLRP3 (NLR family pyrin domain containing 3)
- NR1D1 (nuclear receptor subfamily 1 group D member 1)
- NR1H3 (nuclear receptor subfamily 1 group H member 3)
- NR1H4 (nuclear receptor subfamily 1 group H member 4)
- OTULIN (OTU deubiquitinase with linear linkage specificity)
- PARP1 (poly(ADP-ribose) polymerase 1)
- PCBP2 (poly(rC) binding protein 2)
- PPARA (peroxisome proliferator activated receptor alpha)
- PPARD (peroxisome proliferator activated receptor delta)
- PPARG (peroxisome proliferator activated receptor gamma)
- PPM1B (protein phosphatase, Mg2+/Mn2+ dependent 1B)
- PPP6C (protein phosphatase 6 catalytic subunit)
- PRKCD (protein kinase C delta)
- PRKDC (protein kinase, DNA-activated, catalytic subunit)
- PROC (protein C, inactivator of coagulation factors Va and VIIIa)
- PTGER4 (prostaglandin E receptor 4)
- PTGIS (prostaglandin I2 synthase)
- PTPN2 (protein tyrosine phosphatase non-receptor type 2)
- PYDC2 (pyrin domain containing 2)
- RB1 (RB transcriptional corepressor 1)
- REG3A (regenerating family member 3 alpha)
- RNF26 (ring finger protein 26)
- RORA (RAR related orphan receptor A)
- SAA1 (serum amyloid A1)
- SELENOS (selenoprotein S)
- SHARPIN (SHANK associated RH domain interactor)
- SIRPA (signal regulatory protein alpha)
- SLC39A8 (solute carrier family 39 member 8)
- SMPDL3B (sphingomyelin phosphodiesterase acid like 3B)
- STAT3 (signal transducer and activator of transcription 3)
- TEK (TEK receptor tyrosine kinase)
- TIPE2 (TNF alpha induced protein 8 like 2)
- TNFAIP3 (TNF alpha induced protein 3)
- TNFAIP6 (TNF alpha induced protein 6)
- TNFRSF1A (TNF receptor superfamily member 1A)
- TRAFD1 (TRAF-type zinc finger domain containing 1)
- TREX1 (three prime repair exonuclease 1)
- TRIM21 (tripartite motif containing 21)
- TRIM45 (tripartite motif containing 45)
- TRIM65 (tripartite motif containing 65)
- TYRO3 (TYRO3 protein tyrosine kinase)
- VPS35 (VPS35 retromer complex component)
- YWHAZ (tyrosine 3-monooxygenase/tryptophan 5-monooxygenase activation protein zeta)
- ZDHHC18 (zDHHC palmitoyltransferase 18)

Gene list: negative regulation of defense response
Any process that stops, prevents, or reduces the frequency, rate or extent of a defense response. (Gene Ontology, GO_0031348)
Link: http://amigo.geneontology.org/amigo/term/GO_0031348
